Organism: Mus musculus
Source: MSigDB 2026.2.Mm, Mammalian Phenotype Ontology

Members (7):
- Cdk6 (cyclin dependent kinase 6)
- Ikzf1 (IKAROS family zinc finger 1)
- Bcl11a (BCL11 transcription factor A)
- Tle4 (transducin-like enhancer of split 4)
- Zbtb1 (zinc finger and BTB domain containing 1)
- Msi2 (musashi RNA-binding protein 2)
- Lrrc8a (leucine rich repeat containing 8A VRAC subunit A)

Set: MP_DECREASED_DN2_THYMOCYTE_NUMBER
reduced number of thymocytes that have the cell surface marker phenotype CD4-negative, CD8-negative, CD44-positive, and CD25-positive
Exact source: MP:0010132
